Organism: Candida tropicalis MYA-3404
Source: Gene Ontology annotations
Aspect: cellular component
Evidence codes: IEA electronic annotation

Genes annotated directly: part of, IEA (4):
RNR1 RNR21 RNR22 RNR3

GO term: ribonucleoside-diphosphate reductase complex
An enzyme complex composed of 2-4 or more subunits, which usually contains nonheme iron and requires ATP for catalysis. Catalyzes the formation of 2'-deoxyribonucleoside diphosphate from ribonucleoside diphosphate, using either thioredoxin disulfide or glutaredoxin disulfide as an acceptor.
Identifier: GO:0005971
Synonyms: ribonucleotide reductase complex; RNR complex
Parent terms: is a oxidoreductase complex; part of cytosol
